U2-type prespliceosome assembly
Schizosaccharomyces pombe, Gene Ontology annotations

The aggregation, arrangement and bonding together of a set of components to form an U2-type prespliceosome.

Identifier: GO:1903241
Synonyms: major prespliceosome assembly; major prespliceosome formation; U2-type prespliceosome formation
Parent terms: is a spliceosomal complex assembly
Aspect: biological process
Evidence codes: IBA biological aspect of ancestor; IMP mutant phenotype; ISS sequence or structural similarity

Genes annotated directly (4):
- sap62 (U2 snRNP-associated protein Sap62): involved in, ISS; IBA
- cwf29 (RNA-binding protein Cwf29): involved in, ISS
- prp11 (ATP-dependent RNA helicase Prp11): involved in, IMP PMID:14713954
- uap2 (U2 snRNP-associated protein Uap2): involved in, IBA
